# Highly expressed in Placenta epithelial cell

Organism: Homo sapiens
Source: miEAA, Cellular miRNAome Highly expressed mature

microRNAs (10):
- hsa-let-7f-5p
- hsa-miR-100-5p
- hsa-miR-125a-5p
- hsa-miR-127-3p
- hsa-miR-181a-5p
- hsa-miR-22-3p
- hsa-miR-26a-5p
- hsa-miR-27a-3p
- hsa-miR-92a-3p
- hsa-miR-99b-5p
